CHIC2 (Homo sapiens): relations recorded in curated interaction databases

CHIC2 interacts with ADAMTSL4 (IntAct/BioGRID) [PMID 32296183]; AGXT (IntAct/BioGRID) [PMID 32296183]; AXIN2 (IntAct/BioGRID) [PMID 32296183]; C1QTNF2 (IntAct/BioGRID) [PMID 32296183]; CARD10 (IntAct/BioGRID) [PMID 32296183]; CATSPER1 (IntAct/BioGRID/HPRD) [PMID 16189514, 32296183]; CBY2 (IntAct/BioGRID) [PMID 25416956]; CDR2 (IntAct/BioGRID) [PMID 25416956, 30886144, 32296183]; CEP44 (IntAct/BioGRID) [PMID 25416956]; CFAP20DC (BioGRID) [PMID 36108743]; CYSRT1 (IntAct/BioGRID) [PMID 32296183]; DHRS9 (IntAct/BioGRID) [PMID 26186194, 28514442, 33961781]; DNAL4 (IntAct/BioGRID) [PMID 32296183]; ELAVL1 (BioGRID) [PMID 19322201]; ENKD1 (IntAct) [PMID 32296183]; FBLN1 (IntAct/BioGRID) [PMID 32296183]; GMCL1 (IntAct/BioGRID) [PMID 25416956, 32296183]; HNF4A (BIND) [PMID 14988562]; HOXA1 (IntAct/BioGRID/HPRD) [PMID 16189514, 32296183]; ITSN2 (BioGRID) [PMID 22558309]; KANK2 (IntAct/BioGRID) [PMID 32296183]; KRT40 (IntAct/BioGRID) [PMID 25416956]; KRTAP1-1 (IntAct/BioGRID) [PMID 32296183]; KRTAP1-3 (IntAct/BioGRID) [PMID 32296183]; KRTAP10-1 (BioGRID) [PMID 25416956].
CHIC2 interacts with KRTAP10-3 (BioGRID) [PMID 25416956]; KRTAP10-7 (IntAct/BioGRID) [PMID 25416956]; KRTAP10-8 (IntAct/BioGRID) [PMID 25416956, 32296183]; KRTAP10-9 (IntAct/BioGRID) [PMID 25416956]; KRTAP12-3 (IntAct/BioGRID) [PMID 32296183]; KRTAP2-3 (BioGRID) [PMID 32296183]; KRTAP2-4 (IntAct/BioGRID) [PMID 32296183]; KRTAP4-12 (IntAct/BioGRID/HPRD) [PMID 16189514]; KRTAP4-2 (IntAct/BioGRID) [PMID 25416956]; KRTAP5-9 (IntAct/BioGRID) [PMID 25416956, 32296183]; KRTAP6-2 (IntAct/BioGRID) [PMID 32296183]; LCE1A (IntAct/BioGRID) [PMID 32296183]; LCE1C (IntAct/BioGRID) [PMID 32296183]; LCE1F (IntAct/BioGRID) [PMID 32296183]; LCE2C (IntAct/BioGRID) [PMID 32296183]; LCE3A (IntAct/BioGRID) [PMID 32296183]; LCE3C (IntAct/BioGRID) [PMID 32296183]; LCE3D (IntAct/BioGRID) [PMID 32296183]; LCE5A (IntAct/BioGRID) [PMID 32296183]; LCN2 (IntAct/BioGRID) [PMID 32296183]; LZTS2 (IntAct/BioGRID) [PMID 32296183]; MDFI (IntAct/BioGRID/HPRD) [PMID 16189514]; MEOX2 (IntAct/BioGRID) [PMID 25416956, 32296183]; MTUS2 (IntAct/BioGRID) [PMID 32296183]; MYF5 (IntAct/BioGRID) [PMID 32296183].
CHIC2 interacts with MYPOP (IntAct/BioGRID) [PMID 32296183]; NBPF19 (BioGRID) [PMID 32296183]; NDUFB7 (IntAct/BioGRID) [PMID 32296183]; NOTCH2NLA (IntAct/BioGRID) [PMID 25416956, 32296183]; NOTCH2NLC (IntAct) [PMID 32296183]; OTX1 (IntAct/BioGRID/HPRD) [PMID 16189514, 32296183]; PLEKHF1 (IntAct/BioGRID) [PMID 32296183]; PLEKHF2 (IntAct/BioGRID/HPRD) [PMID 16189514, 19060904]; PLEKHG4 (IntAct/BioGRID) [PMID 32296183]; PNMA1 (IntAct/BioGRID) [PMID 25416956]; POU4F2 (IntAct/BioGRID) [PMID 32296183]; PPARA (BioGRID) [PMID 32296183]; REL (IntAct/BioGRID) [PMID 32296183]; RPS25 (BioGRID) [PMID 36108743]; SCNM1 (IntAct/BioGRID) [PMID 32296183]; SDCBP (IntAct/BioGRID) [PMID 32296183]; TCF4 (IntAct/BioGRID) [PMID 25416956]; TOP3B (IntAct/BioGRID/HPRD) [PMID 16189514]; TUBGCP4 (IntAct/BioGRID) [PMID 19060904]; U2AF2 (IntAct/BioGRID/HPRD) [PMID 16189514]; UBE2N (IntAct/BioGRID) [PMID 27173435]; ZNF330 (IntAct/BioGRID) [PMID 32296183]; ZNF837 (IntAct/BioGRID) [PMID 32296183].